diphosphomevalonate decarboxylase activity
Arabidopsis thaliana, Gene Ontology annotations

Catalysis of the reaction: (R)-5-diphosphomevalonate + ATP = ADP + CO2 + H+ + isopentenyl diphosphate + phosphate.

Identifier: GO:0004163
Parent terms: is a carboxy-lyase activity
Aspect: molecular function
Evidence codes: IBA biological aspect of ancestor; IDA direct assay; IEA electronic annotation

Genes annotated directly (2):
- AT3G54250 (GHMP kinase family protein): enables, IDA PMID:26216978; IEA; IBA
- MVD1 (mevalonate diphosphate decarboxylase 1): enables, IDA PMID:24327557; IDA PMID:26216978; IEA; IBA
